Large knee
Homo sapiens, Human Phenotype Ontology gene annotations

Abnormally increased size of the knee joint.

Identifier: HP:0030866
Parent terms: is a Abnormal knee morphology

Genes with this phenotype in their diseases (4):
- SLC13A1 (solute carrier family 13 member 1): hyposulfatemia with skeletal dysplasia (OMIM:621654, 1/1)
- MIA3 (MIA SH3 domain ER export factor 3): odontochondrodysplasia 2 with hearing loss and diabetes (OMIM:619269, 4/4)
- IDH1 (isocitrate dehydrogenase (NADP(+)) 1): Metaphyseal chondromatosis with D-2-hydroxyglutaric aciduria (ORPHA:99646, occasional)
- AIFM1 (apoptosis inducing factor mitochondria associated 1): Leukoencephalopathy-spondyloepimetaphyseal dysplasia syndrome (ORPHA:83629, frequent)
